gga-miR-1776
Gallus gallus, miRDB v6.0

Method: targets predicted by MirTarget, scored from 50 to 100; a score above 80 is most likely real

Predicted targets, score 80 to 90 (54):
ADCY5, AKIRIN2, ARRDC3, ASIC5, ATP10B, BCR, CASP7, CCNE2, CCNT2, CDCA9, CFAP97, CLOCK, COL24A1, EIF4E, FUBP1, GATA4, GFRAL, GNA12, GORAB, HACD3, ICE1, ILDR2, IPO7, KIT, LANCL3,
LMTK2, LRRC49, MDM2, MEF2A, NPY6R, PCNP, PLA2G12B, PPM1A, PPP1R12A, PPP3CA, PSME4, RAB40B, RBMS1, ROCK2, RPS6KC1, SAYSD1, SGTA, SLC25A36, SUCLA2, TAB2, TARDBP, TBC1D12, TESK2, TM7SF3, TMEM144,
TNIP2, TTC13, VAMP7, WIF1

Predicted targets, score 90 to 100 (18):
ZEB1, TXLNA, COLCA2, JMJD1C, TMEM263, PRMT2IP, RREB1, TENM2, TAGAP, FOXO1, DMTF1, ASH1L, KIAA0232, ARID2, DCBLD2, KLF13, NR3C1, C7orf25

Transcript models since retired from RefSeq, score 80 or more (27):
- XM_015299022
- NM_205468
- XM_015285343
- XM_003641521
- XM_001231916
- XM_015299020
- XM_015278874
- XM_015279485
- XM_004935896
- XM_015277612
- XM_015299021
- XM_015275840
- XM_004935497
- XM_015293963
- XM_015288100
- XM_015289010
- XM_015285341
- XM_015299023
- XM_015290670
- XM_015298162
- XM_004937554
- XM_015297550
- XM_015289626
- XM_015297552
- XM_004937551
- XM_015281305
- XM_015276560
